Organism: Mus musculus
Source: miEAA, miRPathDB GO Cellular component mature

microRNAs (8):
mmu-miR-186-5p, mmu-miR-1191b-3p, mmu-miR-208b-3p, mmu-miR-669g, mmu-miR-208a-3p, mmu-miR-1224-5p, mmu-miR-1b-3p, mmu-miR-7650-3p

microRNA set: intrinsic component of plasma membrane
